Gene list: GOBP_RESPONSE_TO_INSULIN
Species: Homo sapiens
Database: MSigDB 2026.2.Hs, GO biological process
Description: response to insulin
Exact source: GO:0032868

Members (242):
ZDHHC7, MIR103A1, GRB14, NPPA, ERFE, COL1A1, SLC27A1, TRPV4, GSK3A, NUCKS1, PIK3R2, SRSF5, RBX1, SLC39A14, RAB13, CAV2, PHIP, ENPP1, RB1, RAB8A, MYO5A, BLVRB, SP7, MAPKAP1, SOCS7,
AKT3, POU4F2, ERRFI1, RAB10, SRSF6, NCOA2, PDPK1, UCN2, IDE, NDEL1, PRKCQ, CPEB2, GCK, CAD, AKT1, TNFRSF11A, ALAS1, ZBTB7B, PTPN2, GRB10, GRB2, FOS, SLC2A4, PLN, SOS1,
ADIPOQ, UPRT, IGFBP1, MTOR, YWHAG, EIF6, SIRT1, TSC2, PIK3C2A, MIR107, GOT1, HADH, KBTBD2, RAB31, UCP3, PID1, EEF2K, SNX5, HRAS, KCNQ1, FOXC2, TNS2, AANAT, TRARG1, AKT2,
CELA2A, BGLAP, SLC9A1, G6PC1, PKM, NR1H4, LPIN1, SOS2, IL1B, IRS4, LYN, PTPRE, FUT7, C1QTNF12, SYAP1, GHR, MIR379, AP3S1, LEP, TRIB3, PRKCB, PARP1, CFLAR, SLC2A1, MZB1,
FABP3, RPS6KB1, VAMP2, EGR1, EPRS1, MIR15B, GPLD1, IGF2, SLC22A12, SRD5A1, MEAK7, CRY2, AHSG, PIK3R1, PRKCI, APC, ABCC8, PKLR, MIR195, OPRK1, FBP1, CUL3, SIK2, PRKDC, GALP,
HSD11B2, INSRR, AGRP, PNPLA3, PCK2, GAB1, PPARG, SHC1, SREBF1, CRY1, PCSK9, GCLC, HDAC9, CUL7, HMGCS2, PRKAA1, ENSG00000274276, TSC1, RHOQ, NCOA1, SELENOS, ADIPOR1, FFAR3, PLA2G1B, ZFP36L1,
CBS, APPL1, STXBP4, INSIG2, RARRES2, PTPN11, IGF1R, PPARA, PCK1, PDK4, OSBPL8, SLC25A33, GAL, PIP4K2B, FBXW8, IGF1, USF1, C2CD5, INS, CTSD, CITED1, DNAI1, SLC27A4, IRS2, SP1,
XBP1, NCK1, BCAR3, CEACAM1, OTOP1, TBC1D4, SH2B2, ATP2B1, IRS1, GKAP1, VWA2, DENND4C, INSR, MAPK3, OTC, FOXO4, SORL1, MTCL2, GHRHR, PRKCD, RAF1, PAK1, HDAC5, CAPN10, RETN,
OGT, PDE3B, SESN3, PIK3R3, PTPN1, FOXE1, LPIN3, PRKCZ, IL10, PIP4K2C, LPIN2, MSTN, ALPL, ECHDC3, PDK2, APPL2, BAIAP2, INPP5K, GSTP1, BCAR1, CPEB1, KAT2B, CAT, INHBB, SRSF4,
INSIG1, UCP2, KANK1, SORBS1, CARTPT, SORT1, FER, FOXO1, ZBED3, TAT, PIP4K2A, MIR1271, PIK3CA, GSK3B, CA3, SOCS1, MAPK1
